# Ovarian_Pack04_5genes

Organism: Homo sapiens
Source: GeneSigDB
Tissue: Ovarian
Study organism: Human
Platform: Custom cDNA Array
Source paper: PMID 14871800, SuppTable21

Supplementary Table 2. Differential gene expression profile in double transfectants compared to parental 8A1 cells were analyzed by cDNA microarray analysis. Each result represents a total of duplicate experiments.

Genes (5):
CASP8AP2, FN1, IGFBP3, PRKDC, TNKS
